HPO Gene-Disease Associations
Organism: Homo sapiens
Source: Harmonizome
Phenotype-causing gene mutations of human phenotypes from disease knowledgebases

## aplasia cutis congenita over parietal area
A developmental defect resulting in the congenital absence of skin on the scalp in the parietal area. (Human Phenotype Ontology, HP_0004476)
Genes: ARHGAP31

## aplasia/hypoplasia of the pyramidal tract
Genes: FKTN

## abnormality of the distal phalanx of the 5th finger
Abnormality of the distal phalanx of the 5th (little) finger. (Human Phenotype Ontology, HP_0004225)
Genes: COL2A1, GJA1, H19, TFAP2B

## multiple digital exostoses
Multiple exostoses originating in the fingers and toes. (Human Phenotype Ontology, HP_0005655)
Genes: PTPN11

## acquired abnormal hair pattern
An abnormality of the distribution of hair growth that is acquired during the course of life. (Human Phenotype Ontology, HP_0011360)
Genes: CNBP, DMPK, KDM5C, TP63

## neonatal breathing dysregulation
Genes: AHI1, CEP290, INPP5E, TMEM216

## increased axial globe length
Abnormal largeness of the eye with an axial length > 2.5 standard deviations from population mean. (Human Phenotype Ontology, HP_0007800)
Genes: FBN1

## mottled pigmentation
Patchy and irregular skin pigmentation. (Human Phenotype Ontology, HP_0001070)
Genes: KRT5, LMNA, RECQL4, ZMPSTE24

## osteolytic defects of the distal phalanges of the hand
Genes: BANF1, CTSK, LMNA, ZMPSTE24

## death in early adulthood
Death between the age of 16 and 40 years. (Human Phenotype Ontology, HP_0100613)
Genes: TYMP

## basal ganglia cysts
Genes: CPT2, GFM1, PDHA1

## type 1 and type 2 muscle fiber minicore regions
Multiple small zones of sarcomeric disorganization and lack of oxidative activity (known as minicores) in type 1 and type 2 muscle fibers. (Human Phenotype Ontology, HP_0003787)
Genes: RYR1, SELENON

## hypointensity of cerebral white matter on mri
A darker than expected signal on magnetic resonance imaging emanating from the cerebral white matter. (Human Phenotype Ontology, HP_0007103)
Genes: LAMA2, TREX1, TYMP, UBE2A

## abnormality of the epiphysis of the proximal phalanx of the 2nd finger
Genes: GDF5

## osteomyelitis due to immunodeficiency
Genes: CYBA, CYBB, NCF1, NCF2

## multiple skeletal anomalies
Genes: STAC3

## decreased miniature endplate potentials
An abnormal reduction in the amplitude of the miniature endplate potentials, i.e. the postsynaptic response to transmitter released from an individual vesicle at the neuromuscular junction. (Human Phenotype Ontology, HP_0003402)
Genes: CHAT, CHRNA1, CHRND, CHRNE

## quadriceps muscle weakness
Weakness of the quadriceps muscle (that is, of the muscle fasciculus of quadriceps femoris). (Human Phenotype Ontology, HP_0003731)
Genes: TRIM32

## generalized distal tubular acidosis
Genes: FN1

## lower-limb metaphyseal irregularity
Irregularity of the normally smooth surface of one or more metaphyses of a bone of the leg. (Human Phenotype Ontology, HP_0030291)
Genes: TRPV4

## recurrent serratia marcescens infections
Increased susceptibility to Serratia marcescens infections, as manifested by recurrent episodes of Serratia marcescens infection. (Human Phenotype Ontology, HP_0002741)
Genes: CYBA, CYBB, NCF1, NCF2

## renal artery stenosis
The presence of stenosis of the renal artery. (Human Phenotype Ontology, HP_0001920)
Genes: KIF1B, NF1, RET, SDHB, SDHD, VHL

## anterior rib cupping
Wide, concave anterior rib end. (Human Phenotype Ontology, HP_0000907)
Genes: ADA, COL11A1, COL2A1, DDR2, INPPL1, SLC35D1

## absent nasal septal cartilage
Lack of the cartilage of the nasal septum. (Human Phenotype Ontology, HP_0005273)
Genes: PTCH1, SIX3, TGIF1

## decreased serum complement factor h
Genes: CFH, CFI

## morphological abnormality of the vestibule of the inner ear
A morphological abnormality of the vestibule, the central part of the osseous labyrinth that is situated medial to the tympanic cavity, behind the cochlea, and in front of the semicircular canals. (Human Phenotype Ontology, HP_0011376)
Genes: FOXI1, KCNJ10, SLC26A4, SOX10

## paresis of extensor muscles of the big toe
Genes: HSPB1, HSPB8

## dysharmonic bone age
Different levels of maturation of different bones. (Human Phenotype Ontology, HP_0200000)
Genes: EZH2

## elevated diastolic blood pressure
Abnormal increase in diastolic blood pressure. (Human Phenotype Ontology, HP_0005117)
Genes: AGTR1, PNMT, PTGIS

## proximal muscle weakness in upper limbs
A lack of strength of the proximal muscles of the arms. (Human Phenotype Ontology, HP_0008997)
Genes: TCAP

